Activated T cell, Undefined
Homo sapiens, CellMarker 2.0

Cell Ontology: CL:0000084
Papers: Mapping the functional landscape of T cell receptor repertoires by single-T cell transcriptomics. Nature methods 2021 (PMID 33408405) | Vaccination reshapes the virus-specific T cell repertoire in unexposed adults. Immunity 2021 (PMID 34004140) | Multisystem inflammatory syndrome in children and Kawasaki disease: a critical comparison. Nature reviews. Rheumatology 2021 (PMID 34716418)
Tissue: Undefined
Condition: normal

Marker genes (19):
- CD27 (CD27 molecule): company (PMID )
- CD28 (CD28 molecule): company (PMID )
- CD3: company (PMID )
- CD4 (CD4 molecule): company (PMID )
- CD40LG (CD40 ligand): reported as CD154; company (PMID )
- CD69 (CD69 molecule): company (PMID )
- CD8A (CD8 subunit alpha): reported as CD8; company (PMID )
- FAS (Fas cell surface death receptor): reported as CD95; company (PMID )
- FOS (Fos proto-oncogene, AP-1 transcription factor subunit): experiment (PMID 33408405)
- ICOS (inducible T cell costimulator): review (PMID 34004140)
- IFNG (interferon gamma): experiment (PMID 33408405)
- IL-2RA: review (PMID 34716418)
- IL2RA (interleukin 2 receptor subunit alpha): reported as CD25; company (PMID )
- JUN (Jun proto-oncogene, AP-1 transcription factor subunit): experiment (PMID 33408405)
- Ki67: company (PMID )
- KLRG1 (killer cell lectin like receptor G1): company (PMID )
- TNF (tumor necrosis factor): experiment (PMID 33408405)
- TNFRSF4 (TNF receptor superfamily member 4): reported as CD134; company (PMID )
- TNFRSF9 (TNF receptor superfamily member 9): reported as CD137; company (PMID )
